fc-alpha receptor i complex
Homo sapiens, Harmonizome dataset COMPARTMENTS Text-mining Protein Localization Evidence Scores

A protein complex composed of an Fc-alpha R alpha chain and an Fc-epsilon RI gamma chain dimer with or without additional signaling components. The complex functions primarily as an activating receptor for IgA. (Gene Ontology, GO_0032999)

Set type: cellular component
Association: protein-cellular component associations from automated text-mining of biomedical literature
Measurement: association by text-mining

Genes (13):
FCAR, LAD1, PDE4B, FABP5, FCGR1A, SFTPD, CD79A, PIGA, PPBP, BIK, AHR, TLR2, FCGR2A
